component 7 iModulon
Staphylococcus aureus USA300, iModulonDB, dataset staph_precise

Function: Translation Machinery Expression
Category: Biological Enrichment
Method: independent component analysis of an RNA expression compendium

Member genes:
- rpsR (USA300HOU_RS01945): 30S ribosomal protein S18 [Translation, ribosomal structure and biogenesis]
- rplA (USA300HOU_RS02830): 50S ribosomal protein L1 [Translation, ribosomal structure and biogenesis]
- rplJ (USA300HOU_RS02835): 50S ribosomal protein L10 [Translation, ribosomal structure and biogenesis]
- rplL (USA300HOU_RS02840): 50S ribosomal protein L7/L12 [Translation, ribosomal structure and biogenesis]
- rpsL (USA300HOU_RS02865): 30S ribosomal protein S12 [Translation, ribosomal structure and biogenesis]
- rpsG (USA300HOU_RS02870): 30S ribosomal protein S7 [Translation, ribosomal structure and biogenesis]
- fusA (USA300HOU_RS02875): elongation factor G [Translation, ribosomal structure and biogenesis]
- rplT (USA300HOU_RS08895): 50S ribosomal protein L20 [Translation, ribosomal structure and biogenesis]
- rpmI (USA300HOU_RS08900): 50S ribosomal protein L35 [Translation, ribosomal structure and biogenesis]
- rplQ (USA300HOU_RS12040): 50S ribosomal protein L17 [Translation, ribosomal structure and biogenesis]
- rpoA (USA300HOU_RS12045): DNA-directed RNA polymerase subunit alpha [Transcription]
- rpsK (USA300HOU_RS12050): 30S ribosomal protein S11 [Translation, ribosomal structure and biogenesis]
- rpsM (USA300HOU_RS12055): 30S ribosomal protein S13 [Translation, ribosomal structure and biogenesis]
- infA (USA300HOU_RS12065): translation initiation factor IF-1 [Translation, ribosomal structure and biogenesis]
- adK (USA300HOU_RS12070): adenylate kinase [Nucleotide transport and metabolism]
- secY (USA300HOU_RS12075): protein translocase subunit SecY [ Intracellular trafficking, secretion, and vesicular transport]
- rplO (USA300HOU_RS12080): 50S ribosomal protein L15 [Translation, ribosomal structure and biogenesis]
- rpmD (USA300HOU_RS12085): 50S ribosomal protein L30 [Translation, ribosomal structure and biogenesis]
- rpsE (USA300HOU_RS12090): 30S ribosomal protein S5 [Translation, ribosomal structure and biogenesis]
- rplR (USA300HOU_RS12095): 50S ribosomal protein L18 [Translation, ribosomal structure and biogenesis]
- rplF (USA300HOU_RS12100): 50S ribosomal protein L6 [Translation, ribosomal structure and biogenesis]
- rpsH (USA300HOU_RS12105): 30S ribosomal protein S8 [Translation, ribosomal structure and biogenesis]
- rpsZ (USA300HOU_RS12110): 30S ribosomal protein S14 type Z [Translation, ribosomal structure and biogenesis]
- rplE (USA300HOU_RS12115): 50S ribosomal protein L5 [Translation, ribosomal structure and biogenesis]
- rplX (USA300HOU_RS12120): 50S ribosomal protein L24 [Translation, ribosomal structure and biogenesis]
- rplN (USA300HOU_RS12125): 50S ribosomal protein L14 [Translation, ribosomal structure and biogenesis]
- rpsQ (USA300HOU_RS12130): 30S ribosomal protein S17 [Translation, ribosomal structure and biogenesis]
- rpmC (USA300HOU_RS12135): 50S ribosomal protein L29 [Translation, ribosomal structure and biogenesis]
- rplP (USA300HOU_RS12140): 50S ribosomal protein L16 [Translation, ribosomal structure and biogenesis]
- rpsC (USA300HOU_RS12145): 30S ribosomal protein S3 [Translation, ribosomal structure and biogenesis]
- rplV (USA300HOU_RS12150): 50S ribosomal protein L22 [Translation, ribosomal structure and biogenesis]
- rpsS (USA300HOU_RS12155): 30S ribosomal protein S19 [Translation, ribosomal structure and biogenesis]
- rplB (USA300HOU_RS12160): 50S ribosomal protein L2 [Translation, ribosomal structure and biogenesis]
- rplW (USA300HOU_RS12165): 50S ribosomal protein L23 [Translation, ribosomal structure and biogenesis]
- rplD (USA300HOU_RS12170): 50S ribosomal protein L4 [Translation, ribosomal structure and biogenesis]
- rplC (USA300HOU_RS12175): 50S ribosomal protein L3 [Translation, ribosomal structure and biogenesis]
- rpsJ (USA300HOU_RS12180): 30S ribosomal protein S10 [Translation, ribosomal structure and biogenesis]
